abnormal circulating creatine kinase level
Mus musculus (genes given as human orthologs), Harmonizome dataset MPO Gene-Phenotype Associations

any anomaly in the concentration in the blood of an enzyme that catalyzes the reversible transfer of creatine to phosphocreatine (Mammalian Phenotype Ontology, MP_0010089)

Link: http://www.informatics.jax.org/searches/Phat.cgi?id=MP:0010089
Set type: phenotype
Association: gene-phenotype associations from phenotyping studies of knockout mice
Measurement: association by various assays depending on phenotype

Genes (23):
CAPN3, CAV3, COL4A1, DMD, DYSF, EPB41, FKRP, GHR, IGHMBP2, ITGA7, LARGE1, MPV17, NDUFS3, NOS3, PCMT1, SGCA, SGCD, SGCG, SYNC, TCEAL5, WHRN, ZDHHC13, ZMPSTE24
